Organism: Sus scrofa
Source: Gene Ontology annotations
Aspect: biological process
Evidence codes: IBA biological aspect of ancestor; IEA electronic annotation

Genes annotated directly (4):
- AGO3 (argonaute RISC catalytic component 3): involved in, IBA
- DROSHA (drosha ribonuclease III): involved in, IEA; IBA
- DICER1 (dicer 1, ribonuclease III): involved in, IEA; IBA
- AGO2 (argonaute RISC catalytic component 2): involved in, IBA; IEA

Genes annotated directly: involved in, IEA (6):
- TUT4 (terminal uridylyl transferase 4)
- LIN28A (lin-28 homolog A)
- TARBP2 (TARBP2 subunit of RISC loading complex)
- LIN28B (lin-28 homolog B)
- BCDIN3D (BCDIN3 domain containing RNA methyltransferase)
- PRKRA (protein activator of interferon induced protein kinase EIF2AK2)

GO term: pre-miRNA processing
A process involved in the conversion of a pre-microRNA transcript into a mature microRNA molecule.
Identifier: GO:0031054
Synonyms: pre-microRNA processing
Parent terms: is a miRNA processing
